T-cell lymphoma 1A
Homo sapiens, Enrichr library Rare Diseases GeneRIF ARCHS4 Predictions

Set type: genes associated with a disease
Resource: https://www.ncbi.nlm.nih.gov/gene/about-generif

Genes (200):
PTPN22, TUBB8, PLEK2, LAPTM5, CD177, TSPO, SH3KBP1, MBNL1, MBD2, FGD2, APBB1IP, JAK3, SLFN5, TNIP1, GPSM3, SQOR, LCP1, CAVIN3, SIPA1, BACH1, NLRP13, CD48, IL17RA, CYTH4, SP100,
RGS14, SKOR1, CYBA, HLA-A, SYTL3, IL1R2, NLRC5, ARHGAP30, IFI16, HK3, SP110, NOD2, TLN1, TRADD, TLR8, RAC2, NCF1, ICAM1, ARHGAP25, CLIC1, PRKCD, WIPF1, TUBB8B, TMEM71, ADGRE5,
MGAT1, IRF9, EVI2B, ADGRG3, MSN, NCKAP1L, FOLR3, LILRA5, STAT6, IL10RB, RNF19B, MCEMP1, STK17B, RHOG, RELT, CD37, SLC43A3, LILRB2, TMBIM1, ITGAM, SAMSN1, MAP2K3, IL2RG, MVP, PRDM1,
IFI35, NFKB1, APOBR, HLA-E, PLAUR, STX11, VASP, LSP1, PPP1R18, NLRP4, HCK, DYSF, SPI1, NCF1C, TNFSF12-TNFSF13, NCF4, AKAP13, PTK2B, AOAH, ARPC2, IGHV4-31, SIRPB1, AMPD3, FMNL1, LILRA6,
DOCK2, RASSF5, ACTR3, ASTL, XAGE1A, LRP10, PLP2, LCP2, SLAMF1, TNFRSF1B, ZAR1L, ANTXR2, THEMIS2, ISG20, S1PR4, NECAP2, FGR, OSTF1, DDX60L, CYTH1, B2M, CLEC2B, TAP1, SPANXB1, DAZAP2,
SUSD6, SERPINB8, EMP3, GBP2, S100A9, LPXN, TAGLN2, PARP12, GRN, RNF149, OSCAR, TFEB, POLD4, LYN, CASP1, PTPRC, SP140, S100A4, ARHGDIB, TYMP, HCLS1, ALOX5, CST2, NAMPT, TNFAIP8,
DEF6, TRIM25, NUMB, NCF2, SELPLG, TRIM21, ARPC4, CCND3, ELF4, ARAP1, NLRC4, ADAM8, EPSTI1, SH3BGRL3, SIGLEC5, HLA-B, PIK3AP1, RELB, EHD1, IRF1, S100A12, LILRB3, CORO1A, CRYBG1, DOCK8,
IKBKG, TMSB4X, IRF5, IL4R, PTPN6, FAS, ALOX5AP, TCIRG1, ARPC1B, CASP4, MOB3A, NCF1B, SIGLEC9, GPR39, GIT2, ZNFX1, CD53, S100A11, TLR2, ZC3H12A, BTG1, STXBP2, PPM1M, PLBD1, LITAF
